Organism: Bos taurus
Source: Gene Ontology annotations
Aspect: biological process
Evidence codes: IEA electronic annotation; ISS sequence or structural similarity

Genes annotated directly (1):
- CITED2 (Cbp/p300 interacting transactivator with Glu/Asp rich carboxy-terminal domain 2): involved in, ISS; IEA

GO term: adrenal cortex formation
The process that gives rise to the adrenal cortex. This process pertains to the initial formation of a structure from unspecified parts. The adrenogonadal primordium from which the adrenal cortex is formed derives from a condensation of coelomic epithelial cells (the urogenital ridge; the same structure from which gonads and kidney also originate).
Identifier: GO:0035802
Synonyms: adrenal gland cortex formation
Parent terms: is a anatomical structure formation involved in morphogenesis; part of adrenal cortex development
